# negative regulation of postsynaptic membrane organization

Organism: Homo sapiens
Source: Gene Ontology annotations
Aspect: biological process
Evidence codes: IDA direct assay

Any process that stops, prevents or reduces the frequency, rate or extent of postsynaptic membrane organization.

Genes annotated directly (1):
- APOE (apolipoprotein E): involved in, IDA PMID:24259049

Identifier: GO:1901627
Synonyms: down regulation of postsynaptic membrane organisation; down regulation of postsynaptic membrane organization; down-regulation of postsynaptic membrane organisation; down-regulation of postsynaptic membrane organization; downregulation of postsynaptic membrane organisation; downregulation of postsynaptic membrane organization
Parent terms: is a regulation of postsynaptic membrane organization; is a negative regulation of synapse organization
Regulates: negatively regulates postsynaptic membrane organization
